GO term: defense response to tumor cell
Species: Canis lupus familiaris
Database: Gene Ontology annotations
Description: Reactions triggered in response to the presence of a tumor cell that act to protect the cell or organism.
Identifier: GO:0002357
Parent terms: is a response to tumor cell; is a defense response
Aspect: biological process
Evidence codes: IBA biological aspect of ancestor; IEA electronic annotation

Genes annotated directly (1):
- PRF1 (perforin 1): involved in, IBA; IEA

Genes annotated directly: involved in, IEA (5):
- PRDX2 (peroxiredoxin 2)
- ABI3 (ABI family member 3)
- SPI1 (Spi-1 proto-oncogene)
- PLK5 (polo like kinase 5 (inactive))
- RELA (RELA proto-oncogene, NF-kB subunit)
